# abnormal spinal cord lateral column morphology

Organism: Mus musculus
Source: Mouse Genome Informatics, Mammalian Phenotype annotations of single-gene genotypes

any structural anomaly of the region of white matter of the spinal cord that is located between the dorsal and ventral spinal roots

Genes whose perturbation gives this phenotype (2):
- Robo1 (roundabout guidance receptor 1): Robo1<tm1Matl>/Robo1<tm1Matl> PMID:15091338
- Robo2 (roundabout guidance receptor 2): Robo2<tm1Mrt>/Robo2<tm1Mrt> PMID:15091338

Identifier: MP:0009678
Synonyms: abnormal anteriolateral column morphology; abnormal lateral funiculus morphology
Parent terms: is a abnormal spinal cord white matter morphology
